microRNA set: LRRC47
Species: Homo sapiens
Database: miEAA, miRTarBase mature

microRNAs (56):
- hsa-let-7b-5p
- hsa-miR-1273h-5p
- hsa-miR-1470
- hsa-miR-149-3p
- hsa-miR-30b-3p
- hsa-miR-30c-1-3p
- hsa-miR-30c-2-3p
- hsa-miR-3122
- hsa-miR-3165
- hsa-miR-3197
- hsa-miR-324-5p
- hsa-miR-338-3p
- hsa-miR-363-5p
- hsa-miR-3667-3p
- hsa-miR-3689a-3p
- hsa-miR-3689b-3p
- hsa-miR-3689c
- hsa-miR-383-3p
- hsa-miR-3913-5p
- hsa-miR-3929
- hsa-miR-4287
- hsa-miR-4438
- hsa-miR-4478
- hsa-miR-450a-1-3p
- hsa-miR-4530
- hsa-miR-4649-3p
- hsa-miR-4667-3p
- hsa-miR-4685-3p
- hsa-miR-4691-5p
- hsa-miR-4728-5p
- hsa-miR-4768-3p
- hsa-miR-485-5p
- hsa-miR-5088-3p
- hsa-miR-5193
- hsa-miR-6513-5p
- hsa-miR-660-3p
- hsa-miR-665
- hsa-miR-6745
- hsa-miR-6749-3p
- hsa-miR-6756-3p
- hsa-miR-6765-5p
- hsa-miR-6768-5p
- hsa-miR-6779-5p
- hsa-miR-6780a-5p
- hsa-miR-6785-5p
- hsa-miR-6788-5p
- hsa-miR-6792-3p
- hsa-miR-6799-5p
- hsa-miR-6840-3p
- hsa-miR-6883-5p
- hsa-miR-6884-5p
- hsa-miR-7106-5p
- hsa-miR-7160-5p
- hsa-miR-766-3p
- hsa-miR-7977
- hsa-miR-887-5p
